# nicotinate transmembrane transporter activity

Organism: Gallus gallus
Source: Gene Ontology annotations
Aspect: molecular function
Evidence codes: IEA electronic annotation

Enables the transfer of nicotinate from one side of a membrane to the other.

Genes annotated directly (1):
- SLC5A8 (solute carrier family 5 member 8): enables, IEA

Identifier: GO:0090416
Parent terms: is a monocarboxylic acid transmembrane transporter activity
